Relations of Homo sapiens MTCL2 in curated interaction databases, through Pathway Commons

MTCL2 interacts with ACTR3 (BioGRID) [PMID 34079125]; AKAP9 (BioGRID) [PMID 33961781]; AMOTL2 (IntAct/BioGRID) [PMID 32296183]; ANKRA2 (IntAct/BioGRID) [PMID 25752541]; ANLN (BioGRID) [PMID 31586073]; AURKB (BioGRID) [PMID 31586073]; BHLHE40 (IntAct/BioGRID) [PMID 32296183]; BMI1 (IntAct) [PMID 34316702]; BORCS6 (BioGRID) [PMID 34079125]; BRD1 (BioGRID) [PMID 31753913]; BRPF3 (BioGRID) [PMID 31753913]; CAMSAP2 (BioGRID) [PMID 34079125]; CCDC77 (BioGRID) [PMID 33961781]; CCDC8 (BioGRID) [PMID 24711643]; COP1 (BioGRID) [PMID 33961781]; CUL3 (BioGRID) [PMID 35563538]; CYLD (BioGRID) [PMID 31067453]; DCTN1 (BioGRID) [PMID 34079125]; DNAJB13 (BioGRID) [PMID 33957083]; DYNLL1 (IntAct/BioGRID) [PMID 20360068, 26496610, 33961781, 35271311]; DYNLL2 (BioGRID) [PMID 33961781, 35271311]; EFHC2 (IntAct/BioGRID) [PMID 32296183]; EGLN3 (IntAct/BioGRID) [PMID 26972000]; ESR2 (BioGRID) [PMID 29509190]; FAM161A (IntAct/BioGRID) [PMID 32296183].
MTCL2 interacts with FLT1 (IntAct) [PMID 23063127]; GLI4 (BioGRID) [PMID 33961781]; GSK3A (BioGRID) [PMID 36779422]; GSK3B (BioGRID) [PMID 36779422]; HDAC7 (IntAct/BioGRID) [PMID 32296183]; HERC2 (BioGRID) [PMID 25476789]; HNRNPL (BioGRID) [PMID 28611215]; HOOK2 (IntAct) [PMID 34882091]; JPH2 (IntAct/BioGRID) [PMID 30021884]; JUN (BioGRID) [PMID 33961781]; KDM1A (BioGRID) [PMID 34079125]; KIF14 (BioGRID) [PMID 31586073]; KIF23 (BioGRID) [PMID 31586073]; KRT8 (BioGRID) [PMID 34079125]; LATS1 (BioGRID) [PMID 34079125]; LDHD (IntAct/BioGRID) [PMID 26496610]; LZTS1 (IntAct/BioGRID) [PMID 32296183]; LZTS2 (IntAct/BioGRID) [PMID 28514442, 33961781]; MAP7 (BioGRID) [PMID 33961781]; MAPRE3 (BioGRID) [PMID 34079125]; MARK2 (IntAct/BioGRID) [PMID 26496610, 32707033]; MARK3 (IntAct/BioGRID) [PMID 32707033, 33961781]; MARK4 (IntAct/BioGRID) [PMID 14676191]; NDC80 (BioGRID) [PMID 34079125]; NECAB2 (IntAct/BioGRID) [PMID 32296183].
MTCL2 interacts with NOP56 (IntAct/BioGRID) [PMID 26496610]; NTRK1 (BioGRID) [PMID 25921289]; NUTM1 (BioGRID) [PMID 32296183]; PFN1 (BioGRID) [PMID 34079125]; PLEKHA5 (IntAct/BioGRID) [PMID 20936779]; PNMA2 (BioGRID) [PMID 33961781]; PPP1R13B (IntAct/BioGRID) [PMID 32296183]; PPP2CA (BioGRID) [PMID 35271311]; PPP2R1A (IntAct/BioGRID) [PMID 26496610, 33961781]; PPP2R5A (BioGRID) [PMID 33961781]; PRC1 (BioGRID) [PMID 31586073]; PRKAA1 (IntAct) [PMID 37340443]; PRKAB1 (IntAct) [PMID 37340443]; PRKAG1 (IntAct) [PMID 37340443]; PSMD14 (BioGRID) [PMID 30745168]; PXN (BioGRID) [PMID 34079125]; RAB6A (IntAct) [PMID 26496610]; RAF1 (BioGRID) [PMID 36244648]; RFXANK (IntAct/BioGRID) [PMID 25752541]; RNF113A (BioGRID) [PMID 35819319]; RNF41 (IntAct/BioGRID) [PMID 26496610, 29560723, 33961781]; RORB (IntAct/BioGRID) [PMID 32296183]; SAMHD1 (IntAct/BioGRID) [PMID 26496610]; SFN (IntAct/BioGRID) [PMID 36931259]; SIRT6 (BioGRID) [PMID 34244565].
MTCL2 interacts with SIRT7 (BioGRID) [PMID 22586326]; SLC25A25 (IntAct/BioGRID) [PMID 30021884]; SMAD4 (BioGRID) [PMID 31932471]; SOX2 (BioGRID) [PMID 34732716]; STX11 (IntAct/BioGRID) [PMID 32296183]; TFIP11 (IntAct/BioGRID) [PMID 32296183]; TRIM25 (BioGRID) [PMID 29117863]; TRIM36 (BioGRID) [PMID 34079125]; TRIM66 (BioGRID) [PMID 31753913]; TRIM67 (BioGRID) [PMID 36215168]; TSNAX (IntAct/BioGRID) [PMID 26186194, 26496610, 28514442, 32296183, 33961781]; UBE2O (BioGRID) [PMID 34921745]; VIM (BioGRID) [PMID 34079125]; VIRMA (BioGRID) [PMID 29507755]; VPS33A (BioGRID) [PMID 29778605]; VPS33B (BioGRID) [PMID 29778605]; YWHAB (IntAct/BioGRID) [PMID 35271311, 36931259]; YWHAE (IntAct/BioGRID) [PMID 35271311, 36931259]; YWHAG (IntAct/BioGRID) [PMID 35271311, 36931259]; YWHAH (IntAct/BioGRID) [PMID 28514442, 33961781, 36931259]; YWHAQ (IntAct/BioGRID) [PMID 36931259]; YWHAZ (IntAct/BioGRID) [PMID 35271311, 36931259]; ZNF169 (IntAct/BioGRID) [PMID 28514442, 33961781]; ZNF20 (IntAct/BioGRID) [PMID 32296183]; ZNF219 (IntAct/BioGRID) [PMID 26186194, 28514442, 33961781].
MTCL2 interacts with ZNF26 (BioGRID) [PMID 33961781]; ZNF263 (IntAct/BioGRID) [PMID 28514442, 33961781]; ZNF460 (BioGRID) [PMID 33961781]; ZNF584 (BioGRID) [PMID 33961781]; ZNF689 (BioGRID) [PMID 33961781]; ZNF785 (IntAct/BioGRID) [PMID 28514442, 33961781]; ZRANB1 (BioGRID) [PMID 35944360].